# ribonucleoprotein complex localization

Organism: Homo sapiens
Source: Gene Ontology annotations
Aspect: biological process
Evidence codes: IMP mutant phenotype

Any process in which a ribonucleoprotein complex is transported to, or maintained in, a specific location within a cell.

Genes annotated directly (1):
- PRPF31 (pre-mRNA processing factor 31): involved in, IMP (occurs in Cajal body; occurs in nuclear speck) PMID:17636026

Identifier: GO:0071166
Synonyms: cellular ribonucleoprotein complex localization; establishment and maintenance of ribonucleoprotein complex localization; ribonucleoprotein complex localisation; RNP localization
Parent terms: is a cellular localization
